microRNA set: Adcy9
Species: Mus musculus
Database: miEAA, miRTarBase mature

microRNAs (1):
- mmu-miR-142a-3p
